Gene-disease associations from all sources, text mining included, DisGeNET
Organism: Homo sapiens
Each line gives the genes, then the name.

TP53 -> Endometrial Squamous Cell Carcinoma
SMARCA4, POLE, SMARCB1, ZEB1 -> Endometrial Undifferentiated Carcinoma
IL4I1 -> Endometrial cancer stage II
BCL2, CALCR, CALR, SLC6A8 -> Endometrial cancer stage III
BCL2, EZH2, KDR, PTGS2, VEGFA -> Endometrial cystic hyperplasia
POLE, TP53 -> Endometrial neoplasm malignant stage I
SUZ12, JAZF1 -> Endometrial stromal nodule
NKX2-1, TTF1 -> Endometrioid adenocarcinoma metastatic
PAEP -> Endometrioid adenoma
CTNNB1 -> Endometrioid adenoma, borderline malignancy
BCL2, PTEN, ARID1A -> Endometrioid tumor
CYP19A1, EDN1, KNG1, NTRK2, OPRM1 -> Endometriosis related pain
SEC23B, CDAN1 -> Endopolyploidy on chromosome studies of bone marrow
TLR4, IL10 -> Endotoxin Hyporesponsiveness
ADRA2B, SAMD12 -> Enhancement of the C-reflex
FOXI1, KCNJ10, SLC26A4, ATP6V1B1 -> Enlarged Vestibular Aqueduct
FGFR3, HRAS, PTEN -> Enlarged cerebellum
EYA1, SIX1, SIX5 -> Enlarged cochlear aqueduct
NKX3-2, COL11A2, PIK3R1, CCN6, CKAP2L -> Enlarged epiphyses
ATRX -> Enlarged epiphyses of the distal phalanges of the hand
PTCH1 -> Enlarged epiphyses of the proximal phalanges of the hand
GDF5 -> Enlarged epiphysis of the middle phalanx of the 2nd finger
GDF5 -> Enlarged epiphysis of the middle phalanx of the 3rd finger
GDF5 -> Enlarged epiphysis of the proximal phalanx of the 2nd finger
GDF5 -> Enlarged epiphysis of the proximal phalanx of the 3rd finger
POMGNT1 -> Enlarged flash visual evoked potentials
TMEM216, AHI1, INPP5E, TMEM67 -> Enlarged fossa interpeduncularis
MRE11 -> Enlarged interhemispheric fissure
CCN6 -> Enlarged interphalangeal joints
KAT6B, ESCO2 -> Enlarged labia minora
HLA-DRB1, BTNL2 -> Enlarged lacrimal glands
IFNGR1 -> Enlarged mesenteric lymph node
CCN6 -> Enlarged metacarpophalangeal joints
CHST3, B3GAT3, TRPV4, RNU4ATAC -> Enlarged metaphyses
LMNA -> Enlarged peripheral nerve
HOXD13 -> Enlarged proximal interphalangeal joints
COG4 -> Enlarged semicircular canal
ACTG1 -> Enlarged ventricles (in some patients)
SMAD4 -> Enlarged vertebral pedicles
IHH -> Enlargement of the distal femoral epiphysis
